# negative regulation of circadian sleep/wake cycle, sleep (GO:0042321)

Organism: Mus musculus
Source: miEAA, GO Annotations indirect mature

microRNAs (5):
mmu-miR-324-3p mmu-miR-19b-3p mmu-miR-425-5p mmu-miR-24-3p mmu-miR-301b-3p
